Set: GOBP_REFLEX
Species: Mus musculus
Database: MSigDB 2026.2.Mm, GO biological process
Description: reflex
Exact source: GO:0060004

Members (33):
Hpn, Tmc1, Npnt, Gabrb3, Kcnma1, Pmp22, Npsr1, Glra1, Nmbr, Adra1a, Zpld1, Ascl1, Nr4a3, Usp46, Glrb, Slitrk6, Satb1, Cacng2, Mrgprx1, Gja1, Cacna1a, Scn11a, Drd3, Tmc2, Afg3l2,
Auts2, Nmb, Pcdh15, Foxp2, Slc1a1, Aldh1a3, Shank1, Oxtr
